Organism: Rattus norvegicus
Source: Gene Ontology annotations
Aspect: biological process
Evidence codes: IBA biological aspect of ancestor; IMP mutant phenotype

Genes annotated directly (2):
- Map2 (microtubule-associated protein 2): involved in, IMP (occurs in sensory neuron of dorsal root ganglion) PMID:28426968
- Borcs5 (BLOC-1 related complex subunit 5): involved in, IBA

GO term: positive regulation of anterograde synaptic vesicle transport
Any process that activates or increases the frequency, rate or extent of anterograde synaptic vesicle transport.
Identifier: GO:1903744
Synonyms: up regulation of anterograde synaptic vesicle transport; up-regulation of anterograde synaptic vesicle transport; upregulation of anterograde synaptic vesicle transport
Parent terms: is a positive regulation of vesicle transport along microtubule; is a positive regulation of synaptic vesicle transport; is a regulation of anterograde synaptic vesicle transport
Regulates: positively regulates anterograde synaptic vesicle transport
